PD228593
Homo sapiens, Probes & Drugs

Targets (5):
- HTT (huntingtin): biochemical pActivity 5.15
- KDM4E (lysine demethylase 4E): biochemical pActivity 4.85
- LMNA (lamin A/C): biochemical pActivity 4.9
- MAPT (microtubule associated protein tau): biochemical pActivity 4.8
- RORC (RAR related orphan receptor C): biochemical pActivity 6.32
